Organism: Homo sapiens
Source: miEAA, miRWalk Pathways mature

microRNAs (202):
hsa-let-7a-5p, hsa-let-7b, hsa-let-7b-5p, hsa-let-7c, hsa-let-7c-5p, hsa-let-7e-5p, hsa-let-7f-5p, hsa-let-7g-5p, hsa-miR-1-3p, hsa-miR-100-5p, hsa-miR-101-3p, hsa-miR-103a-3p, hsa-mir-106a, hsa-miR-106a-5p, hsa-mir-106b, hsa-miR-106b-5p, hsa-miR-107, hsa-miR-10a-5p, hsa-miR-10b-5p, hsa-miR-122-5p, hsa-miR-124-3p, hsa-miR-125a-5p, hsa-miR-125b-5p, hsa-miR-126-3p, hsa-miR-1260b,
hsa-miR-128-3p, hsa-miR-1285-3p, hsa-miR-129-5p, hsa-miR-1296-5p, hsa-miR-1303, hsa-miR-130b-3p, hsa-miR-132-3p, hsa-miR-133a-3p, hsa-miR-135a-5p, hsa-miR-136-5p, hsa-miR-137-3p, hsa-miR-138-5p, hsa-miR-141-3p, hsa-miR-142-3p, hsa-miR-143-3p, hsa-miR-144-3p, hsa-miR-145-5p, hsa-miR-146a-5p, hsa-miR-146b-5p, hsa-miR-148a-3p, hsa-miR-148b-3p, hsa-miR-149-3p, hsa-miR-149-5p, hsa-miR-150-5p, hsa-miR-151a-3p,
hsa-miR-153-3p, hsa-miR-155-5p, hsa-miR-15a-5p, hsa-miR-15b-5p, hsa-miR-16-1-3p, hsa-miR-16-2-3p, hsa-miR-16-5p, hsa-miR-17-5p, hsa-miR-181a-5p, hsa-miR-181b-5p, hsa-miR-181c-5p, hsa-miR-181d-5p, hsa-miR-182-5p, hsa-miR-183-5p, hsa-miR-184, hsa-miR-185-5p, hsa-miR-186-5p, hsa-miR-18a-3p, hsa-miR-18a-5p, hsa-miR-1908-5p, hsa-miR-190a-5p, hsa-miR-191-5p, hsa-miR-192-5p, hsa-miR-193a-3p, hsa-miR-193b-3p,
hsa-miR-195-5p, hsa-miR-196a-5p, hsa-miR-196b-5p, hsa-miR-197-3p, hsa-miR-199a-5p, hsa-miR-199b-5p, hsa-miR-19a-3p, hsa-miR-19b-1-5p, hsa-miR-19b-3p, hsa-miR-200a-3p, hsa-miR-200b-3p, hsa-miR-200c-3p, hsa-miR-203a-3p, hsa-miR-204-5p, hsa-miR-205-5p, hsa-miR-20a-5p, hsa-miR-21-5p, hsa-miR-210-3p, hsa-miR-212-3p, hsa-miR-214-3p, hsa-miR-215-5p, hsa-miR-216a-5p, hsa-miR-217-5p, hsa-miR-218-5p, hsa-miR-22-3p,
hsa-miR-221-3p, hsa-miR-222-3p, hsa-miR-223-3p, hsa-miR-23a-3p, hsa-miR-23b-3p, hsa-miR-24-2-5p, hsa-miR-24-3p, hsa-miR-25-3p, hsa-miR-26a-5p, hsa-miR-26b-5p, hsa-miR-27a-3p, hsa-miR-296-3p, hsa-miR-296-5p, hsa-miR-29a-3p, hsa-miR-29b-3p, hsa-miR-29c-3p, hsa-miR-302a-3p, hsa-miR-302b-3p, hsa-miR-302c-3p, hsa-miR-302d-3p, hsa-miR-30a-3p, hsa-miR-30a-5p, hsa-miR-30b-5p, hsa-miR-30c-5p, hsa-miR-30d-5p,
hsa-miR-30e-3p, hsa-miR-30e-5p, hsa-miR-32-5p, hsa-miR-320a-3p, hsa-miR-320b, hsa-miR-320c, hsa-miR-324-5p, hsa-miR-330-3p, hsa-miR-331-3p, hsa-miR-335-5p, hsa-miR-338-3p, hsa-miR-342-5p, hsa-miR-346, hsa-miR-34a-3p, hsa-miR-34a-5p, hsa-miR-34b-3p, hsa-miR-34b-5p, hsa-miR-34c-5p, hsa-miR-361-5p, hsa-miR-362-3p, hsa-miR-365a-3p, hsa-miR-373-3p, hsa-miR-374b-5p, hsa-miR-375-3p, hsa-miR-376a-3p,
hsa-miR-378a-3p, hsa-miR-380-5p, hsa-miR-3934-5p, hsa-miR-423-3p, hsa-miR-423-5p, hsa-miR-424-5p, hsa-miR-425-5p, hsa-miR-4284, hsa-miR-429, hsa-miR-449a, hsa-miR-449b-5p, hsa-miR-449c-5p, hsa-miR-451a, hsa-miR-454-3p, hsa-miR-484, hsa-miR-485-5p, hsa-mir-491, hsa-miR-491-5p, hsa-miR-494-3p, hsa-miR-500a-3p, hsa-miR-503-5p, hsa-miR-504-5p, hsa-miR-519a-3p, hsa-miR-519c-3p, hsa-miR-519d-3p,
hsa-miR-520b-3p, hsa-miR-605-5p, hsa-miR-608, hsa-miR-612, hsa-miR-615-3p, hsa-miR-625-5p, hsa-miR-630, hsa-miR-652-3p, hsa-miR-675-5p, hsa-miR-7-5p, hsa-miR-708-5p, hsa-miR-744-5p, hsa-miR-760, hsa-miR-766-3p, hsa-miR-769-3p, hsa-miR-769-5p, hsa-miR-877-3p, hsa-miR-885-5p, hsa-miR-9-3p, hsa-miR-9-5p, hsa-miR-92a-3p, hsa-miR-93-3p, hsa-miR-93-5p, hsa-miR-941, hsa-miR-96-5p,
hsa-miR-98-5p, hsa-miR-99a-5p

microRNA set: hsa05222 Small cell lung cancer
